Gene set: cataract 16 multiple types(DOID:0110250)
Species: Caenorhabditis elegans
Database: WormEnrichr library Human Diseases from WormBase 2018
Set type: genes linked to a human disease

Genes (10):
hsp-17 hsp-16.1 hsp-16.11 sip-1 hsp-16.41 hsp-16.2 hsp-16.49 hsp-16.21 hsp-16.48 hsp-16.20
